Compound: NANDROLONE
Species: Homo sapiens
Database: Probes & Drugs

Targets (6):
- ALDH1A1 (aldehyde dehydrogenase 1 family member A1): biochemical pActivity 4.4
- AR (androgen receptor): agonist; biochemical pActivity 8.59
- PGR (progesterone receptor): biochemical pActivity 7.21
- SERPINA6 (serpin family A member 6): biochemical pActivity 6.14
- SHBG (sex hormone binding globulin): biochemical pActivity 6.3
- SLC22A1 (solute carrier family 22 member 1): cellular pActivity 4.46
